Organism: Mus musculus
Source: miEAA, NPInter mature

microRNAs (3):
mmu-miR-19a-3p mmu-miR-19b-3p mmu-miR-346-5p

microRNA set: NONMMUG016749
